Eicosanoid ligand-binding receptors
Homo sapiens, Harmonizome dataset Reactome Pathways

Link: http://www.reactome.org/PathwayBrowser/#/R-HSA-391903
Set type: pathway
Association: protein-pathway associations from curated pathways
Measurement: association by literature curation

Genes (15):
CYSLTR1, CYSLTR2, GPR17, LTB4R, LTB4R2, OXER1, PTGDR, PTGDR2, PTGER1, PTGER2, PTGER3, PTGER4, PTGFR, PTGIR, TBXA2R
